MAGIX (Homo sapiens): relations recorded in MSigDB transcription factor motif sets

MAGIX has its expression controlled by FOXF2; GTF3A; NRF1; ZBTB14.